NANOG (Nanog homeobox)
Homo sapiens, ChEA3 tissue library, retina

Content: genes co-expressed with the factor in samples of this tissue

Co-expressed genes (300):
USHBP1, KIAA2012, CA5A, RP11-9J18.1, TPRXL, RP11-386I23.1, CYP4F8, ANXA13, LRRC74B, IDO2, DIPK2B, RP11-167N24.3, SLC25A45, AP002962.1, SPN, PATE2, EPPIN, PRDM7, SULT1C5P, ALG14, APELA, MORN3, FCRL3, AC008072.1, FAM181B,
TTC34, LMNTD1, RPL7L1P10, RP11-15J10.8, TTC6, RP11-402K9.1, SPP2, SPINK9, NOS1, SLC19A4P, OPRM1, HYKK, ZNF556, RP11-749H20.3, EFCAB3, CD3G, AC004980.9, RP11-47I22.4, LPAL2, KIR3DX1, RP11-286N22.8, ZNF774, CHP2, PLA2G2D, MARCKSL1P2,
CTD-2521M24.4, MIA2, ZNF200, CATSPERB, PRND, EFCAB5, PGBD4, IQCF3, ABO, HTN3, TLR10, ARHGAP15, NOX5, LHFPL5, RPS4XP5, OTOA, ATAD3C, SKINT1L, TCAF2, OR7E94P, CYP4A11, RDH16, ADRB3, HTRA4, CYP4F11,
GFI1B, RP11-307A17.2, SLC18A1, DPPA4, LDHAL6CP, SPATA2P1, PACRGL, LINC00680, TNFRSF9, ADGRF1, SPATA6L, FCRL2, SULT2A1, TBC1D8B, PATE4, FBXO24, RCSD1, FAM153CP, CNR2, TMEM45A, ANKUB1, TRPM8, FMO5, ABCA9, ZNF19,
CD84, KCNV1, RP5-1000K24.2, KLHL6, NXNL2, TAC4, CFAP107, EFCAB12, ASB4, KCNJ5, TCEANC2, ADGRF2P, IGSF6, RP11-128B16.5, C2orf81, HTN1, TMEM213, C8orf34, EPS15P1, C5AR2, LILRB4, CFAP251, SLC27A5, MTND6P14, TAMM41,
RP11-44D5.1, RP11-229P13.2, FAM180B, DELEC1, CPN2, AL138479.3, WHAMMP2, SLC2A5, SLC35E3, AL356289.1, CTC-281F24.3, TPTE2P2, ACOXL, MIPOL1, RBMY2FP, RHOH, FRK, RP11-678L1.1, KIR2DL3, ATP10B, FLJ42102, GBP5, BORCS8, TNIP3, SMIM31,
TRPM6, RP11-646I6.3, TSLIG3C, AC073065.3, NME7, POTEC, ASTN2, FAM241A, MCOLN2, CYP4F3, AC010980.2, COL28A1, RHD, HOXB13, SRARP, AC156455.2, ARL11, OFCC1, C1QTNF9, GLIPR1L2, FUT1, AC007040.11, MOBP, OR2A9P, TMCO5B,
SIGLEC8, RP5-1063M23.3, CHST12, CAPS, HTR3B, CTB-159G17.3, RP11-15G8.1, RP11-44F14.1, MS4A2, CCDC30, MTND5P3, VENTX, SLC11A1, AP005901.1, SHISAL2A, IYD, F2RL3, RP5-1198O20.5, ADGRF5P1, CEACAM22P, MAGEA10, C12orf60, SUCLG2P4, MTND5P35, CYP46A1,
GYG2P1, DHRS2, TEX35, CCN6, INO80C, PCDHB1, ACSM2A, MTCYBP16, NECTIN4-AS1, MROH7, C2orf92, RP4-569D19.5, CTC-250P20.1, FFAR4, OR4A14P, PCDHA4, SERTAD4BP, BMS1P17, TMEM236, RP11-536C10.3, SLFN12L, IL12RB1, GOLGA2P11, ADAMTS4, AC004076.7,
AMD1P4, CDH26, VWA7, BMS1P8, PLA2G7, BLOC1S6, BTNL9, REDIC1, SULT1B1, CYB5R5, FCGR2B, ZNF26, WHAMMP3, LAX1, LRRC37A5P, RP11-455G16.1, CRYBB2P1, SLC52A1, C4orf36, STK31, PPIAL4G, RPL3L, MS4A10, TAT, P2RX7,
CYP2B6, ANKLE1, TESPA1, RP11-526A4.1, ENPP7P8, SHE, OLR1, ANKRD20A19P, AC079248.1, WFDC12, PPP5D1P, RAD51D, TCF23, NAALADL2, RP11-153I24.5, KPNA5, FCAR, GLB1L3, CDKL1, MTND2P12, HNRNPA1P54, AKR1B15, TPM3P9, MZB1, IGFL2,
KATNAL2, KLRD1, MUC17, GRAMD4P3, PLA2G4F, FCRL5, MTND5P9, NEDD4, ACSM2B, TRGV8, SACK1F, FBXO15, ZKSCAN3, ZC3H12D, CCDC125, OLA1P3, MTND5P27, FBXL18, TMEM78, RP11-814E24.1, FOXL2NB, CHIAP2, SCML4, KMO, ACSM5P1
